Organism: Homo sapiens
Source: Enrichr library DepMap CRISPR GeneDependency CellLines 2023
Set type: genes whose CRISPR knockout reduces the fitness of a cancer cell line
Resource: https://depmap.org/

Genes (433):
AARS2, ACSL4, ACTR3C, ADIPOR2, ADSS2, AHCYL1, AIFM1, ALG10, ALOX5, ANKFY1, ANKRD11, AP1B1, AP1G1, AP2B1, APH1A, APIP, AQP12B, ARF1, ARF3, ARHGEF5, ARHGEF7, ARID2, ARPC2, ATMIN, ATOH1,
ATP2B1, ATP5PO, AVPR1A, AZGP1, B3GAT3, B4GALT7, BAP1, BAZ2A, BCL2L2, BHLHE23, BIRC6, BMP8B, BMPR2, BNIP2, BRCA2, C10orf88, C9orf78, C9orf85, CA5A, CAB39, CAD, CANT1, CARM1, CCDC137, CCDC144A,
CCDC32, CCNL2, CD44, CDC42SE1, CDCA3, CDIN1, CDK6, CDKL3, CHD8, CHKA, CIT, CLK2, CLPB, CLTA, CMAS, CNN2, CNOT4, CNOT7, CNOT9, CNPY2, COASY, COG2, COG4, COG6, COXFA4,
CPAMD8, CPD, CRIPT, CRYGD, CSH2, CTAGE9, CTDNEP1, DAZAP1, DCP2, DDN, DEF8, DENND4C, DERL1, DIP2B, DNAJB11, DNLZ, DROSHA, EARS2, EDC4, EED, EEF1A1, EFR3A, EIF3K, EIF3L, ELAVL1,
EMC1, ENO1, EP300, EPOP, ETNK1, EXOC2, EXOC7, EXOC8, EXT1, EXT2, EXTL2, EXTL3, FAAP20, FAF2, FAM25A, FAM91A1, FARS2, FCGR1A, FDFT1, FEM1B, FGFR2, FH, FKBP1A, FLII, FOXK1,
FPGS, FURIN, GART, GET1, GFM1, GLI1, GNE, GOLGA6B, GOLGA6D, GOLGA8M, GOLGA8N, GOLGA8R, GPI, GRK2, GSTA2, H1-2, H2AC7, H2AC8, H2BC18, H2BC3, HAPLN2, HAPSTR1, HARS2, HES1, HEXIM1,
HK2, HMGN1, HNF1A, HNRNPA1, HNRNPF, HNRNPR, HOXC13, IDI1, IGF1R, IMMT, INHBE, INTS13, INTS4, IPPK, IREB2, IRF2BP2, IRS2, IST1, ISYNA1, JTB, KAT2A, KCNJ9, KDM8, KHSRP, KIF14,
KIF15, KIFBP, KLF16, KLF5, KLHL11, KMT2D, KRAS, KRT33A, KRTAP10-9, KRTAP9-6, LARS2, LCE1F, LCE2C, LGALS9, LGALS9B, LRRC37A3, LSS, MAPK6, MAPKAPK5, MARCHF6, MARCHF9, MATR3, MBTPS2, MDM2, MEAF6,
MED10, MED7, METTL1, MIB1, MICOS10, MIP, MKI67, MRPL11, MRPL12, MRPL16, MRPL17, MRPL20, MRPL23, MRPL24, MRPL28, MRPL30, MRPL47, MRPL48, MRPL50, MRPL54, MRPL9, MRPS27, MRPS28, MRPS35, MRPS6,
MSMO1, MT1G, MT1HL1, MT1X, MT2A, MTHFD1, MYB, MYBL2, MYG1, MYO1A, MZT2A, MZT2B, NAA35, NAA38, NAMPT, NCKAP5L, NCOA6, NCOR1, NIPBL, NPM1, NSMCE1, NUTM2A, NXT1, OR10C1, OR10H1,
OR13C8, OR13F1, OR1E2, OR2K2, OR2T2, OR4B1, OR4C46, OR4D10, OR4K1, OR4N2, OR4X1, OR51I2, OR51M1, OR5A2, OR5K3, OR6C6, OR6P1, OR7C2, OR7D4, OR8I2, OST4, PAK1, PAN2, PCNP, PCNX3,
PCYT2, PEDS1, PFAS, PI4KB, PICALM, PIK3CA, PIK3CD, PITPNB, PNKP, POFUT4, POTEH, PPIH, PPME1, PPP6C, PPP6R3, PRAMEF18, PTBP1, PTTG1, QRSL1, RAB10, RAB1A, RAB5C, RAB6A, RAB7A, RABIF,
RABL2A, RANBP1, RARS2, RBM10, RBM12, RBM18, RBM7, RBSN, RCOR2, RFC1, RFK, RGP1, RHBDF1, RHOC, RILP, RNASEK, RNF168, RNF40, RPL13A, RPL15, RPL21, RPL23A, RPL35A, RPL36A, RPL41,
RPL6, RPL7L1, RPRD1B, RPRD2, RPS10, RPS2, RPSA, RRN3, RSPH9, RTRAF, SAMD4B, SCAF1, SCARF1, SCYL1, SDHB, SEPTIN14, SFTA2, SFTPB, SLC20A1, SLC25A40, SLC2A1, SLC35A1, SLC35B2, SLC3A2, SLC4A7,
SLC5A3, SLC7A5, SMARCA4, SMG1, SNRPD3, SOS1, SOX2, SPCS1, SREBF1, SREBF2, SRPK1, SSR2, ST3GAL4, STAMBP, STX4, STXBP3, SUCLA2, SUMO2, SUPT20H, SUZ12, TACC3, TADA2A, TADA2B, TAF6L, TAFAZZIN,
TBL1XR1, TCERG1, TEN1, THAP3, THOC6, TIGD1, TIPRL, TKT, TM9SF3, TMEM167A, TMEM41B, TMT1A, TMX2, TRAPPC13, TRIM43, TRIP13, TRMT10C, TTC7A, TUFM, UAP1, UBA5, UBAP2L, UBE2A, UBE2J2, UBE2K,
UBE2V1, UFC1, UFM1, UGDH, UGP2, UGT2B15, UNC50, UQCR11, UXS1, VEZT, VPS16, VPS26A, VPS29, VPS36, VPS39, VPS45, VTI1B, WAC, WASF2, WASHC3, WBP4, WDR11, WDR36, WDR70, WSB2,
YAP1, YIPF5, YWHAZ, ZBTB39, ZFP36L2, ZMYND8, ZNF284, ZNF417

Gene list: SNU-16
